Gene-disease associations from all sources, text mining included, DisGeNET
Organism: Homo sapiens

Metaplastic squamous cell carcinoma: ERBB2, PGR
Metastases to abdominal cavity: PTEN
Metastasizing leiomyoma: BCL2, BMP8B, SMUG1, MIR221
Metastatic Bladder Urothelial Carcinoma: BCL2
Metastatic Carcinoma in the Liver: BECN1
Metastatic Carcinoma in the Lung: CALCR, CALR, SLC6A8
Metastatic Cervical Squamous Cell Carcinoma, Not Otherwise Specified: YBX1, SNAI1
Metastatic Childhood Soft Tissue Sarcoma: KDR, LMNA, PDGFRA
Metastatic Ductal Breast Carcinoma: VEGFA
Metastatic Esophageal Carcinoma: ERBB2
Metastatic Ewing's Sarcoma: ROR1, PTPRD
Metastatic Fibrolamellar Carcinoma: DNAJB1, PRKACA
Metastatic Gastrointestinal Stromal Tumor: KIT, SST
Metastatic Genitourinary System Carcinoma: SGTA
Metastatic Lobular Breast Carcinoma: ESR1, FGFR1, UPK2
Metastatic Lung Non-Small Cell Carcinoma: ALK, EGFR
Metastatic Lung Non-Squamous Non-Small Cell Carcinoma: DHFR, EGFR
Metastatic Malignant Germ Cell Tumor: AFP
Metastatic Malignant Neoplasm to the Thyroid: DPEP1
Metastatic Malignant Peripheral Nerve Sheath Tumor: BRAF
Metastatic Malignant Solid Neoplasm: IL2
Metastatic Neoplasm to the Gallbladder: CD274, IATPR
Metastatic Oral Cavity Squamous Cell Carcinoma: ERBB4
Metastatic Pancreatic Neuroendocrine Carcinoma: TP53
Metastatic Paraganglioma: SDHB, SSTR2
Metastatic Penile Cancer: EGFR
Metastatic Soft Tissue Sarcoma: KDR, LMNA, PDGFRA
Metastatic Squamous Cell Carcinoma of the Oropharynx: ERBB2, GJB2, NEU1, NEURL1
Metastatic basal cell carcinoma: SLC25A16, CD274
Metastatic gastric adenocarcinoma: KDR, CDH1
Metastatic gastroesophageal adenocarcinoma: PDCD1
Metastatic gastrointestinal adenocarcinoma: CDH17, CDX2
Metastatic leiomyosarcoma: FGFR1, MED12
Metastatic non-small cell carcinoma: CD274
Metastatic ocular melanoma: BRAF, BAP1
Metastatic seminoma: KIT
Metastatic small cell carcinoma: ERG, NCAM1
Metastatic thymic carcinoma: KIT
Metatarsal diaphyseal endosteal sclerosis: LRP5
Metatarsal osteolysis: MMP2, MAFB
